Organism: Homo sapiens
Source: Enrichr library Rare Diseases AutoRIF ARCHS4 Predictions
Set type: genes associated with a disease
Resource: https://amp.pharm.mssm.edu/geneshot/

Genes (200):
FSCN1, MFGE8, ZC3H7B, COL4A2, TSPAN9, SH3PXD2A, GAS1, ABL1, COL16A1, CTHRC1, TRAM2, FN1, TBC1D2B, ADGRA2, TGFB1I1, ACTN1, CDH11, MYOF, FKBP10, ECE1, COL18A1, COL8A1, CNOT12, COL6A2, EFEMP2,
FERMT2, SSC5D, CD151, MICAL2, MYO1C, MFAP5, ATP2B4, NOTCH2, ZNF469, NID1, ATP8B2, P3H1, FSTL1, COL14A1, UNC5B, COL4A1, SNX33, BCAR1, SPARC, EHD2, CHPF2, COL1A1, EVC, CAVIN1, COPZ2,
GALNT2, CDC42BPB, HDLBP, TLN1, CCDC80, TAGLN, ADAMTS12, FKBP9, LOXL1, LAMB2, DAPK3, ANXA6, MXRA8, PRRX1, SH3PXD2B, DCHS1, TAOK2, LAMB1, STC2, FBLN2, CYTH3, INPPL1, NTN4, SMTN, ANTXR1,
SHC1, MCAM, HEG1, POSTN, MYLK, COL5A2, PLXND1, CREB3L1, ALDH1L2, MXRA5, SERPINH1, DDR2, CHST3, MYL9, CD248, FLNA, TRIO, KANK2, CLIC4, GPX8, GPC1, CTIF, LRRC32, HTRA3, PCOLCE,
ARHGEF17, EMILIN1, JCAD, RPS6KA2, COL15A1, LTBP1, MARVELD1, SYDE1, CIC, ITGB1, SEC24D, COL6A3, KIRREL1, ISLR, CRIM1, THBS1, PLOD1, MRC2, MYH9, MPRIP, THBS2, ELN, SCARF2, COL3A1, EXT1,
TPM2, ITGB5, RAB11FIP5, FRMD6, SRPX2, PXDC1, AEBP1, COL1A2, SRPX, LAMA4, PARVA, ANGPTL2, ADAMTS2, RCN3, MMP2, FOXC2, LTBP2, P3H3, FBN1, TRIOBP, LAMA2, CCN2, NDST1, ITGBL1, VCL,
NFATC4, BMP1, SLIT3, LAMC1, PDGFRB, TPM4, SKI, PXDN, COL5A1, TIMP2, ADAMTSL1, MMP14, GAS6, PALM2AKAP2, MEGF8, ANKRD52, CLMP, PTK7, COL12A1, ADAMTS1, LRP1, NCOR2, HSPG2, TEAD1, TBX18,
COL6A1, FBLN5, IGFBP7, ADAMTS7, CALU, SLC12A4, CSPG4, PHLDB1, NEK7, DLC1, BGN, ITGA11, CKAP4, IGFBP4, CALD1, LOXL2, NID2, SELENON, AFAP1, SEC61A1, VASN, TUBB6, LOX, CHSY3, SASH1

Gene list: Vasculopathy retinal with cerebral leukodystrophy
